CMIP (Homo sapiens): relations recorded in curated interaction databases

CMIP interacts with C8A (BioGRID) [PMID 33961781]; FLNA (BioGRID/HPRD) [PMID 15128042]; GNA11 (BioGRID) [PMID 33961781]; GNA13 (BioGRID) [PMID 33961781]; GNAQ (BioGRID) [PMID 33961781]; GNAS (BioGRID) [PMID 33961781]; GPR119 (BioGRID) [PMID 33961781]; HNRNPL (BioGRID) [PMID 28611215]; INPPL1 (BioGRID) [PMID 33961781]; MIB1 (BioGRID) [PMID 20018188]; MTNR1A (IntAct/BioGRID) [PMID 26514267]; P2RY1 (IntAct/BioGRID) [PMID 28514442, 33961781]; PIK3R1 (IntAct/BioGRID) [PMID 20018188]; RAC1 (BioGRID) [PMID 31871319]; RAC3 (BioGRID) [PMID 31871319]; RHOB (BioGRID) [PMID 31871319]; RHOC (BioGRID) [PMID 31871319]; RHOJ (BioGRID) [PMID 31871319]; RIGI (BioGRID) [PMID 32513696]; RILPL1 (BioGRID) [PMID 33961781]; TRIM25 (BioGRID) [PMID 29117863]; TRIM54 (IntAct/BioGRID) [PMID 32296183]; TRIM67 (BioGRID) [PMID 36215168]; TSR2 (IntAct/BioGRID) [PMID 32296183]; ZC4H2 (IntAct/BioGRID) [PMID 32296183].